Organism: Homo sapiens
Source: Harmonizome dataset COMPARTMENTS Text-mining Protein Localization Evidence Scores 2025
Set type: cellular component
Association: protein-cellular component associations from automated text-mining of biomedical literature
Measurement: association by text-mining

Genes (607):
DEUP1 CDC20B MCIDAS CCNO GMNC FOXJ1 CCDC78 SASS6 CEP63 PLK4 FOXN4 FOXI1 CEP152 STIL CIMAP3 CEP78 CCP110 CEP164 E2F4 CEP120 KRT33A SCGB1A1 CEP135 SCGB3A2 E2F5
RFX2 KRT13 MUC5B PCNT CBY1 CPAP MUC5AC ASCL3 CIBAR1 CEP192 SPDEF HES6 CETN2 KRT5 LOC105378220 SNTN TUBE1 POC5 CAPSL TUBD1 CROCC CEP97 OFD1 KRT6A CEP76
AMIGO3 SPEF2 KRT15 DNAH5 PLK1 GMNN CDHR3 CNTROB TP63 HYLS1 CIBAR2 CETN1 SCGB3A1 MYB BPIFA1 CDK5RAP2 CNTRL CEP290 CEP83 CPLANE2 KRT6C ESPL1 CEP89 BPIFB1 SCLT1
MKI67 CNTLN RFX1 NEURL4 FOXI2 ARL13B DNAAF11 DNAH11 SPEF1 NEK2 LINC02560 CIRSR CSTL1 CEP250 ZMYND10 AKAP14 CFAP43 NIN CCNQ TTBK2 SPICE1 TEDC1 BPIFB2 TRPM5 DLEC1
IRAG2 KRT16 IFT88 CFTR ASCL2 C2CD3 CDK1 CCDC61 CEP131 CEP295 YPEL1 CCDC39 TEDC2 CFAP54 TBC1D31 POU2F3 CXCL17 RSPH4A TP73 ZNF385B GATD3 IFT20 EHD1 CETN3 SLC35E1
LRRC23 MIPOL1 DNAAF5 KRT4 RAB3IP CDK2 TOP2A INTU BBOF1 LRRCC1 SPAG5 SERPINB4 AZGP1 IFI6 RSPH9 COLEC12 ASCL1 NOTCH2 PRB3 DNAI1 ACE2 DHRS7 LRRC43 SPRR2E SPRR3
IFT43 CCDC40 KIAA0586 SAP30 HES4 POC1A MSMB PCM1 OR6V1 DYRK1A HOXB5 RFX5 RNF222 HYDIN TFF3 POC1B SCEL SFTPB SCARA5 CFAP91 DYNLRB2 CELSR2 FOXA3 RFX7 ANKRD60
CEP57 LRRC45 SCARA3 TMPRSS4 RSPH1 MLF1 TPSB2 DLK2 GTSF1 TUB DNAH9 SLC25A21 TJP1 RBL2 PTTG2 CRIPT SLPI RAB8A TMPRSS2 CCNA1 SPAG1 CEP170 PTTG1 IFT81 CNPPD1
PKMYT1 KIF24 AMIGO1 ISG15 IFNL1 KIF3A AGTR2 SPMIP10 IFT27 SMC4 DNAAF4 TGM7 VANGL2 LGALS12 CFAP57 LGALSL AMIGO2 LGR6 BBS4 SFTPC FANK1 RFX3 PSMD5 TUBG1 FBXO43
CELSR1 EHD3 SAXO6 MS4A2 IFI27 TUBA1A CCNI2 RARRES1 DNAAF19 FAM181A ODF2 HLA-DPA1 IFITM1 CFAP100 TUFT1 NOTCH3 CLCA2 IL33 MX1 IFT80 TSLP DYDC1 MKS1 TRRAP KLHDC9
TSPAN19 IL13 SERPINE2 CFAP70 SHH SFTPA1 DVL1 DLL1 CFAP53 TPPP3 CDK10 ZNF555 CFAP221 TRAM1 RABIF CEP95 TPSAB1 WDR35 CCNJL DYNLT2B NEDD1 SFTPA2 TFDP1 EPS15 PCDHGA7
HLA-DRB5 SPRR2D VANGL1 CTSL ENKD1 TCTN1 MS4A1 RBM12B BEST4 MCCC1 CENPW NHLRC3 TESK1 MUC1 RFX6 LFNG AREG CTNNB1 CABLES2 OAS1 DNAAF6 KRT17 RTTN TBCD MEOX2
DRC4 KIAA0753 FUZ VCAN KLK11 PRICKLE2 JHY WNT9A ALOXE3 JAG1 NPHP4 IFIT1 TP53 LYRM9 CCL15 CEP104 KRT7 BRD9 TRIM37 PIGR CENPU ZNF185 CENPF ALDH1A3 DAW1
WDR93 KIF19 CDC20 WFDC2 PPP1R35 IFNK LCN2 ZDHHC4 DNAAF1 IRF7 TMEM218 TFCP2L1 CEACAM20 CD200R1 KRT14 CKS2 PARD6G S100A6 DAAM1 TTC23 CEP162 IFNGR2 PANX2 AQP5 MCOLN2
CEP43 CHMP2A FBXW5 IFT56 NEK8 ADAMTSL4-AS2 SIGLEC11 INVS SOX21 RPGRIP1L FURIN CAMSAP3 IFIT3 IFT74 MSR1 NKX2-1 BPIFA2 KAT7 DYNC2I1 MS4A15 GSTA2 IFNAR2 PCDHGA9 IFI44 MINAR1
CEP70 ALOX15B CLDN10 PSMB1 CCR7 NOG COL7A1 EPCAM SGO2 ANKS6 DNER ACTA2 TMEM45A TSPAN8 IFITM3 CC2D2A CCL24 DCUN1D5 STK36 IFT70B RHOA SNAP29 OAS2 LGALS16 NME7
ATP6V1C2 RFX4 RPS27L HLA-DRA COL15A1 TEKT2 GSTA1 SPATC1 SPRR2A IFT52 INHBB RPS27 HLA-DRB1 CEP55 PRICKLE4 CXCL8 NKX2-2 C1QC PARP3 CEACAM6 RBM15 ANKRD6 CD4 DNAAF3 LRRC56
PRICKLE3 ASPHD1 MPHOSPH9 LTF TEKT1 AURKA ATF3 KIF17 CD8A IFT57 LGALS3 DRC3 CXCL6 ZG16 CXCL3 CFAP46 CEP44 XAF1 KRT8 CKS1B IFNG CCDC88C CLXN S100A2 OAS3
SPRR1B PSME2 CCDC102B EFCAB7 EFHC1 WNT9B CFAP206 CEP350 HBB TXNDC15 APOBEC3C GRIFIN SPRR2B IL3RA CCNYL1 SIGLEC6 IL1B NEK9 USP28 CFAP47 MUC15 MUC19 CIMAP1B PKN2 CCDC120
IFI44L RAB11A NKAIN4 UBXN10 TGFBR3 NOTO MIDEAS ABCA3 CLIC3 DYNC2H1 STAT1 CCL26 IGSF21 MUC13 CILK1 ATL1 CYP1B1 IQCE IFT122 BMP3 CCNF NME8 SPRR2F APEX2 LRCH3
TNF RABEP1 GBP5 UNC119B E2F7 CDT1 CSNK2B SRPK1 LDAF1 GAS2L2 WDR47 IFNB1 IFNGR1 RNASE7 TNRC6A RNASE1 DVL2 HEY1 SFI1 GCNT4 EGF PRICKLE1 NR3C1 STAT6 MIDN
CFAP20 SFTA2 S100G ALOX12 IFT54 PLXNA2 IQCK GAPDH IFT172 IFNAR1 PSMC2 ISG20 CXCL1 SLTM PCLAF SERF2 TSKS JAG2 PSCA CD3E ALOX5 KIFC1 MUC20 CCSAP CCDC14
CCNJ WDR90 KIF2A CCNA2 DNTTIP1 CUZD1 TTC12 IFT25 FBF1 MUC12 EREG PRLR IFIT2 MPPE1 CEP85 ALOX5AP PHGDH IFNA1 C1QTNF2 CCL20 KIF11 BBS1 IFIH1 IL4 CENPS-CORT
MAPRE3 EZR LAMA4 SPRR2G C1D STAT2 CEP85L CCDC68 PTGDR2 CCNB1 IL6 USP33 ARHGAP19 NPHP3 TOGARAM1 MRPL51 C1QA TLL2 CXCL11 SERPINB3 FZD9 CFAP65 RBM14-RBM4 FDCSP CELSR3
MRPL20 WRAP73 DNAI2 FZR1 IFNA5 MLF2 TGM1

Gene list: Deuterosome
A spherical, electron dense, cytoplasmic structure that is involved in de novo assembly of centrioles. (Gene Ontology, GO_0098536)
Link: http://amigo.geneontology.org/amigo/term/GO:0098536
